# arachidonate 15-lipoxygenase activity

Organism: Macaca mulatta
Source: Gene Ontology annotations
Aspect: molecular function
Evidence codes: IBA biological aspect of ancestor; IEA electronic annotation

Catalysis of the reaction: arachidonate + O2 = (5Z,8Z,11Z,13E)-(15S)-15-hydroperoxyicosa-5,8,11,13-tetraenoate.

Genes annotated directly (3):
- LOC713683 (polyunsaturated fatty acid (12S)/(13S)-lipoxygenase, epidermal-type-like): enables, IEA
- ALOX12 (arachidonate 12-lipoxygenase, 12S type): enables, IBA; IEA
- ALOX15 (arachidonate 15-lipoxygenase): enables, IBA; IEA

Identifier: GO:0050473
Parent terms: is a oxidoreductase activity, acting on single donors with incorporation of molecular oxygen, incorporation of two atoms of oxygen
